Cell type: Intermediate mesoderm cell, Embryo
Species: Mus musculus
Database: CellMarker 2.0
Papers: The single-cell transcriptional landscape of mammalian organogenesis. Nature 2019 (PMID 30787437)
Tissue: Embryo
Condition: normal

Marker genes (3):
- Mylk (myosin, light polypeptide kinase): experiment (PMID 30787437)
- Wt1 (WT1 transcription factor): experiment (PMID 30787437)
- Ednra (endothelin receptor type A): experiment (PMID 30787437)
